Organism: Homo sapiens
Source: Enrichr library Virus-Host PPI P-HIPSTer 2020
Set type: human proteins that interact, or are predicted to interact, with a virus or viral protein
Resource: http://phipster.org/

Genes (32):
SFN, FN1, CDK2, GSK3B, YWHAB, STAT1, TRIB3, VCAM1, SUMO2, ARHGEF4, LRRK2, YWHAH, LILRB1, NPM1, CSNK2A1, YWHAZ, U2AF2, GRB2, PFAS, CTNNB1, YWHAQ, ELAVL1, YWHAE, YWHAG, SRC,
ATM, BRDT, BAG3, HSP90AA1, SYVN1, STAT3, BRD4

Set: Human papillomavirus type 88 E2 protein
